# symbiont-mediated disruption of host cell PML body

Organism: Homo sapiens
Source: Gene Ontology annotations
Aspect: biological process
Evidence codes: IDA direct assay

The process in which an organism effects a change that impairs the structure or function of the host PML body. A PML body is a nuclear body that reacts against SP100 auto-antibodies (PML = promyelocytic leukemia). The host is defined as the larger of the organisms involved in a symbiotic interaction.

Genes annotated directly (3):
- CSNK2A1 (casein kinase 2 alpha 1): involved in, IDA PMID:20719947
- CSNK2B (casein kinase 2 beta): involved in, IDA PMID:20719947
- USP7 (ubiquitin specific peptidase 7): involved in, IDA PMID:20719947

Identifier: GO:0075342
Synonyms: catabolism by symbiont of host cell PML body; degradation by symbiont of host cell PML body; disassembly by symbiont of host cell PML body; disassembly by symbiont of host cell PML body during symbiotic interaction; disassembly by symbiont of host cell PML NB; disassembly by symbiont of host cell PML nuclear body
Parent terms: is a symbiont-mediated disruption of host cellular anatomical structure
